Organism: Homo sapiens
Source: Harmonizome dataset HPO Gene-Disease Associations
Set type: phenotype
Association: gene-phenotype associations by mapping disease genes to disease phenotypes
Measurement: association by data aggregation

Genes (70):
- ABCD3 (ATP binding cassette subfamily D member 3)
- ACE (angiotensin I converting enzyme)
- ADAMTS2 (ADAM metallopeptidase with thrombospondin type 1 motif 2)
- AGT (angiotensinogen)
- AGTR1 (angiotensin II receptor type 1)
- ALDH18A1 (aldehyde dehydrogenase 18 family member A1)
- ALG1 (ALG1 chitobiosyldiphosphodolichol beta-mannosyltransferase)
- ALPL (alkaline phosphatase, biomineralization associated)
- AMER1 (APC membrane recruitment protein 1)
- ANTXR1 (ANTXR cell adhesion molecule 1)
- ARX (aristaless related homeobox)
- ATP6V0A2 (ATPase H+ transporting V0 subunit a2)
- B3GLCT (beta 3-glucosyltransferase)
- BMPER (BMP binding endothelial regulator)
- CDKN1C (cyclin dependent kinase inhibitor 1C)
- CHST14 (carbohydrate sulfotransferase 14)
- COL11A1 (collagen type XI alpha 1 chain)
- COL1A1 (collagen type I alpha 1 chain)
- COL1A2 (collagen type I alpha 2 chain)
- CREBBP (CREB binding lysine acetyltransferase)
- CRTAP (cartilage associated protein)
- CYP27B1 (cytochrome P450 family 27 subfamily B member 1)
- CYP2R1 (cytochrome P450 family 2 subfamily R member 1)
- DCHS1 (dachsous cadherin-related 1)
- ETFA (electron transfer flavoprotein subunit alpha)
- ETFB (electron transfer flavoprotein subunit beta)
- ETFDH (electron transfer flavoprotein dehydrogenase)
- FAM20C (FAM20C golgi associated secretory pathway kinase)
- FAT4 (FAT atypical cadherin 4)
- FGFR2 (fibroblast growth factor receptor 2)
- FIG4 (FIG4 phosphoinositide 5-phosphatase)
- FLNA (filamin A)
- GNPAT (glyceronephosphate O-acyltransferase)
- H19 (H19 imprinted maternally expressed transcript)
- HOXD13 (homeobox D13)
- HPGD (15-hydroxyprostaglandin dehydrogenase)
- HRAS (HRas proto-oncogene, GTPase)
- HSD17B4 (hydroxysteroid 17-beta dehydrogenase 4)
- INPPL1 (inositol polyphosphate phosphatase like 1)
- KCNQ1OT1 (KCNQ1 opposite strand/antisense transcript 1)
- KIF7 (kinesin family member 7)
- LMNA (lamin A/C)
- LRP2 (LDL receptor related protein 2)
- MASP1 (MBL associated serine protease 1)
- MED12 (mediator complex subunit 12)
- MSX2 (msh homeobox 2)
- MVK (mevalonate kinase)
- NSD1 (nuclear receptor binding SET domain protein 1)
- P3H1 (prolyl 3-hydroxylase 1)
- PAX8 (paired box 8)
- PEX1 (peroxisomal biogenesis factor 1)
- PEX13 (peroxisomal biogenesis factor 13)
- PEX14 (peroxisomal biogenesis factor 14)
- PEX5 (peroxisomal biogenesis factor 5)
- PIEZO2 (piezo type mechanosensitive ion channel component 2)
- PIGA (phosphatidylinositol glycan anchor biosynthesis class A)
- PTDSS1 (phosphatidylserine synthase 1)
- PYCR1 (pyrroline-5-carboxylate reductase 1)
- RBM10 (RNA binding motif protein 10)
- REN (renin)
- ROR2 (ROR family WNT receptor 2)
- SEC23A (SEC23 homolog A, COPII component)
- SETBP1 (SET binding protein 1)
- SKI (SKI proto-oncogene)
- SLC34A3 (solute carrier family 34 member 3)
- SOX9 (SRY-box transcription factor 9)
- TSHB (thyroid stimulating hormone subunit beta)
- VDR (vitamin D receptor)
- WNT5A (Wnt family member 5A)
- ZMPSTE24 (zinc metallopeptidase STE24)

Gene list: large fontanelles
In newborns, the two frontal bones, two parietal bones, and one occipital bone are joined by fibrous sutures, which form a small posterior fontanelle, and a larger, diamond-shaped anterior fontanelle. These regions allow for the skull to pass the birth canal and for later growth. The fontanelles gradually ossify, whereby the posterior fontanelle usually closes by eight weeks and the anterior fontanelle by the 9th to 16th month of age. Large fontanelles are diagnosed if the fontanelles are larger than age-dependent norms. (Human Phenotype Ontology, HP_0000239)
Link: http://compbio.charite.de/hpoweb/showterm?id=HP:0000239
